GO term: maturation of LSU-rRNA
Species: Caenorhabditis elegans
Database: Gene Ontology annotations
Description: Any process involved in the maturation of a precursor Large SubUnit (LSU) ribosomal RNA (rRNA) molecule into a mature LSU-rRNA molecule.
Identifier: GO:0000470
Parent terms: is a rRNA processing; part of ribosomal large subunit biogenesis
Child terms with annotated genes: maturation of LSU-rRNA from tricistronic rRNA transcript (SSU-rRNA, 5.8S rRNA, LSU-rRNA) (19)
Aspect: biological process
Evidence codes: IBA biological aspect of ancestor; IEA electronic annotation

Genes annotated directly (1):
- Y54E10A.10 (Ribosome production factor 2 homolog): involved in, IEA

Genes annotated directly: involved in, IBA (7):
nsun-1 rpl-7A Y6B3B.9 ZK512.2 C04H5.1 F44G4.1 eif-6

Further genes annotated to more specific terms (18):
- rbm-34 (RRM domain-containing protein)
- W09C5.1 (Ribosome biogenesis protein NSA2 homolog)
- rpl-37.2 (Large ribosomal subunit protein eL37)
- rpl-35 (Large ribosomal subunit protein uL29)
- rpl-37.1 (Ribosomal protein L37)
- Y94H6A.5 (ATP-dependent RNA helicase;RNA helicase)
- H06I04.3 (Putative rRNA methyltransferase;rRNA methyltransferase)
- bop-1 (Ribosome biogenesis protein BOP1 homolog)
- wdr-12 (Ribosome biogenesis protein WDR12 homolog)
- B0511.6 (ATP-dependent RNA helicase)
- nol-9 (Polynucleotide 5'-hydroxyl-kinase nol-9)
- tsr-2 (Pre-rRNA-processing protein TSR2 homolog)
- lpd-7 (Pescadillo homolog)
- C16A3.6 (Protein MAK16 homolog)
- rpl-7 (Large ribosomal subunit protein uL30)
- F53E10.6 (RRP15-like protein)
- lpd-6 (Brix domain-containing protein)
- zhit-3 (Box C/D snoRNA protein 1)
